Organism: Rattus norvegicus
Source: Gene Ontology annotations
Aspect: biological process
Evidence codes: IBA biological aspect of ancestor; IEA electronic annotation; ISO sequence orthology; ISS sequence or structural similarity

Genes annotated directly (6):
- Bloc1s5 (biogenesis of lysosomal organelles complex 1 subunit 5): involved in, IBA; ISO
- Ap1m1 (adaptor related protein complex 1 subunit mu 1): involved in, ISO
- Cd63 (Cd63 molecule): involved in, ISS; IEA; ISO
- Bloc1s3 (biogenesis of lysosomal organelles complex-1, subunit 3): involved in, ISO
- Bloc1s6 (biogenesis of lysosomal organelles complex 1 subunit 6): involved in, ISS; IEA
- Rab38 (RAB38, member RAS oncogene family): involved in, IBA; IEA; ISO

Genes annotated directly: involved in, IEA; ISO (4):
Ankrd27, Ap1g1, Ap3d1, Oca2

GO term: endosome to melanosome transport
The directed movement of substances from endosomes to the melanosome, a specialised lysosome-related organelle.
Identifier: GO:0035646
Parent terms: is a endosome to pigment granule transport
